Organism: Homo sapiens
Source: Alliance of Genome Resources disease annotations
Evidence codes: IAGP association of genotype and phenotype; IEA electronic annotation

Associated genes (1):
- ASAH1 (N-acylsphingosine amidohydrolase 1): implicated, IAGP | implicated via orthology, IEA based on Asah1 (Mmu)

Disease: Farber lipogranulomatosis
A lipid storage disease that is characterized by abnormalities in swallowing, cognition, joint function, and central nervous system due to a deficiency in the enzyme ceramidase that results in sphingolipids deposition.
Identifier: DOID:0050464
Synonyms: AC deficiency; acid ceramidase deficiencies; acid ceramidase deficiency; ceramidase deficiencies; Ceramidase Deficiency; Farber's Disease
Parent terms: is a sphingolipidosis; is a lipid storage disease
